GO term: muscle system process
Species: Xenopus laevis
Database: Gene Ontology annotations
Description: An organ system process carried out at the level of a muscle. Muscle tissue is composed of contractile cells or fibers.
Identifier: GO:0003012
Parent terms: is a system process
Child terms with annotated genes: muscle contraction (18); relaxation of muscle (2)
Aspect: biological process
Evidence codes: ISS sequence or structural similarity

Genes annotated directly (1):
- trim72.L (tripartite motif containing 72, E3 ubiquitin protein ligase L homeolog): acts upstream of or within, ISS

Further genes annotated to more specific terms (20):
- bdkrb2.L (bradykinin receptor B2 L homeolog)
- bdkrb2.S (bradykinin receptor B2 S homeolog)
- cald1.L (caldesmon 1 L homeolog)
- cald1.S (caldesmon 1 S homeolog)
- fkbp1a.L (FKBP prolyl isomerase 1A L homeolog)
- gdnf.L (glial cell derived neurotrophic factor L homeolog)
- htr1d.S (5-hydroxytryptamine (serotonin) receptor 1D, G protein-coupled S homeolog)
- htr2b.L (5-hydroxytryptamine (serotonin) receptor 2B, G protein-coupled L homeolog)
- htr7.L (5-hydroxytryptamine (serotonin) receptor 7, adenylate cyclase-coupled.L)
- htr7l.L (5-hydroxytryptamine (serotonin) receptor 7, adenylate cyclase-coupled like L homeolog)
- htr7l.S (5-hydroxytryptamine (serotonin) receptor 7, adenylate cyclase-coupled like S homeolog)
- lsp1.L (lymphocyte specific protein 1 L homeolog)
- p2ry1.L (purinergic receptor P2Y, G-protein coupled, 1 L homeolog)
- p2ry1.S (purinergic receptor P2Y, G-protein coupled, 1 S homeolog)
- rock2.L (Rho-associated, coiled-coil containing protein kinase 2 L homeolog)
- rock2.S (Rho-associated, coiled-coil containing protein kinase 2 S homeolog)
- sulf1.L (sulfatase 1 L homeolog)
- sulf1.S (sulfatase 1 S homeolog)
- sulf2.L (sulfatase 2 L homeolog)
- sulf2.S (sulfatase 2 S homeolog)
